# Impaired Sperm Migration In Female Genital Tract MP:0031012

Organism: Mus musculus
Source: Enrichr library MGI Mammalian Phenotype Level 4 2024
Set type: genes associated with a phenotype
Resource: http://www.informatics.jax.org/

Genes (13):
- Ace (angiotensin I converting enzyme)
- Acrbp (proacrosin binding protein)
- Adam2 (a disintegrin and metallopeptidase domain 2)
- Calr3 (calreticulin 3)
- Cftr (CF transmembrane conductance regulator)
- Enkur (enkurin, TRPC channel interacting protein)
- Foxi1 (forkhead box I1)
- Ly6k (lymphocyte antigen 6 family member K)
- Nectin2 (nectin cell adhesion molecule 2)
- Ovch2 (ovochymase 2)
- Pgap1 (post-GPI attachment to proteins 1)
- Ros1 (Ros1 proto-oncogene, receptor tyrosine kinase)
- Tex101 (testis expressed gene 101)
